Relations of Homo sapiens ERLIN1 in MSigDB transcription factor motif sets, through Pathway Commons

ERLIN1 has its expression controlled by ATF2; CEBPA; CEBPB; E4F1; FOXN1; HIF1A; MEF2A; MEIS1; MYB; MYC; PAX4; PAX5; SP1; ZEB1.